vegetative growth: abnormal
Candida albicans SC5314, Candida Genome Database phenotype annotations

Growth under standard culture conditions (liquid or solid media).

Genes whose perturbation gives this phenotype (1):
- SNF5 (Snf5p): null, homozygous diploid, classical genetics, mutants display increased cell aggregation during yeast form growth PMID:22359502
